microRNA set: mitochondrial electron transport, NADH to ubiquinone (GO:0006120)
Species: Rattus norvegicus
Database: miEAA, GO Annotations indirect mature

microRNAs (6):
- rno-miR-134-5p
- rno-let-7d-5p
- rno-miR-124-3p
- rno-miR-10b-5p
- rno-miR-376b-5p
- rno-miR-206-3p
